# BFAL1

Organism: Homo sapiens
Source: LncTarD

Positively regulated targets (1):
- RHEB (Ras homolog, mTORC1 binding): Colorectal cancer, ceRNA(miR-155-5p,miR-200a-3p), tumor growth(+);cell proliferation(+);mTOR signaling pathway(+); PMID 31515468
